# negative regulation of cell integrity MAPK cascade

Organism: Candida dubliniensis CD36
Source: Gene Ontology annotations
Aspect: biological process
Evidence codes: IEA electronic annotation

Any process that stops, prevents or reduces the frequency, rate or extent of a cell integrity MAPK cascade.

Genes annotated directly (3):
- ASC1 (40S ribosomal protein RACK1): acts upstream of or within, IEA
- CD36_63610 (uncharacterized protein): acts upstream of or within, IEA
- RGD1 (Rgd1p): acts upstream of or within, IEA

Identifier: GO:1903138
Synonyms: negative regulation of cell integrity MAPK pathway
Parent terms: is a negative regulation of stress-activated MAPK cascade; is a regulation of cell integrity MAPK cascade
Regulates: negatively regulates cell integrity MAPK cascade
